type II transforming growth factor beta receptor binding
Danio rerio, Gene Ontology annotations

Binding to a type II transforming growth factor beta receptor.

Identifier: GO:0005114
Synonyms: TGF-beta type II binding; transforming growth factor beta receptor type II binding; type II TGF-beta binding
Parent terms: is a transforming growth factor beta receptor binding
Aspect: molecular function
Evidence codes: IBA biological aspect of ancestor

Genes annotated directly (1):
- eng (endoglin): enables, IBA
